Organism: Mus musculus
Source: miEAA, NPInter precursor

microRNAs (1):
- mmu-mir-100

microRNA set: NONMMUG017778
